GO term: G protein-coupled adenosine receptor activity
Species: Drosophila melanogaster
Database: Gene Ontology annotations
Description: Combining with adenosine and transmitting the signal across the membrane by activating an associated G-protein; promotes the exchange of GDP for GTP on the alpha subunit of a heterotrimeric G-protein complex.
Identifier: GO:0001609
Synonyms: adenosine receptor activity, G protein coupled; adenosine receptor activity, G-protein coupled; G protein coupled adenosine receptor activity; G-protein coupled adenosine receptor activity; P1 receptor
Parent terms: is a G protein-coupled receptor activity
Aspect: molecular function
Evidence codes: IBA biological aspect of ancestor; IDA direct assay; ISS sequence or structural similarity

Genes annotated directly (1):
- AdoR (Adenosine receptor): enables, IDA PMID:17368195; IDA PMID:19726661; IBA; ISS PMID:10908591
